# Dursun-Ozgul neurodevelopmental syndrome

Organism: Danio rerio
Source: Alliance of Genome Resources disease annotations
Evidence codes: IEA electronic annotation

An autosomal recessive intellectual developmental disorder characterized by varying degrees of developmental disability, epilepsy, and movement disorders that has material basis in homozygous mutation in the ELFN1 gene on chromosome 7p22.

Associated genes (2):
- elfn1a (extracellular leucine rich repeat and fibronectin type III domain containing 1a): implicated via orthology, IEA based on ELFN1 (Hsa)
- elfn1b (extracellular leucine rich repeat and fibronectin type III domain containing 1b): implicated via orthology, IEA based on ELFN1 (Hsa)

Identifier: DOID:0070792
Synonyms: DONDS
Parent terms: is a autosomal recessive intellectual developmental disorder
